GO term: determination of adult lifespan
Species: Xenopus tropicalis
Database: Gene Ontology annotations
Description: The pathways that regulate the duration of the adult phase of the life-cycle of an animal.
Identifier: GO:0008340
Parent terms: is a multicellular organismal process
Aspect: biological process
Evidence codes: IBA biological aspect of ancestor

Genes annotated directly (1):
- coq7 (coenzyme Q7 homolog, ubiquinone): involved in, IBA
